NAD-dependent protein lipoamidase activity
Sus scrofa, Gene Ontology annotations

Catalysis of the reaction: (R)-N6-lipoyl-L-lysyl-[protein] + H2O + NAD+ = 2''-O-lipoyl-ADP-D-ribose + L-lysyl-[protein] + nicotinamide.

Identifier: GO:0106419
Parent terms: is a acyltransferase activity, transferring groups other than amino-acyl groups
Aspect: molecular function
Evidence codes: IEA electronic annotation

Genes annotated directly (1):
- SIRT4 (sirtuin 4): enables, IEA
